Organism: Homo sapiens
Source: DisGeNET, all sources
Class: Disease or Syndrome

Score 0.1 to 0.3 (28):
- DOK7 (docking protein 7)
- GFPT1 (glutamine--fructose-6-phosphate transaminase 1)
- CHAT (choline O-acetyltransferase)
- CHRNE (cholinergic receptor nicotinic epsilon subunit)
- DPAGT1 (dolichyl-phosphate N-acetylglucosaminephosphotransferase 1)
- RYR1 (ryanodine receptor 1)
- SLC18A3 (solute carrier family 18 member A3)
- AGRN (agrin)
- ACADL (acyl-CoA dehydrogenase long chain)
- CASR (calcium sensing receptor)
- CHRNA1 (cholinergic receptor nicotinic alpha 1 subunit)
- COL13A1 (collagen type XIII alpha 1 chain)
- GNA11 (G protein subunit alpha 11)
- KRT5 (keratin 5)
- KRT14 (keratin 14)
- MYO9A (myosin IXA)
- PLEC (plectin)
- SCN4A (sodium voltage-gated channel alpha subunit 4)
- SLC25A1 (solute carrier family 25 member 1)
- SNAP25 (synaptosome associated protein 25)
- VAMP1 (vesicle associated membrane protein 1)
- COLQ (collagen like tail subunit of asymmetric acetylcholinesterase)
- ACAD9 (acyl-CoA dehydrogenase family member 9)
- GMPPB (GDP-mannose pyrophosphorylase B)
- SLC5A7 (solute carrier family 5 member 7)
- ALG2 (ALG2 alpha-1,3/1,6-mannosyltransferase)
- SYT2 (synaptotagmin 2)
- ALG14 (ALG14 UDP-N-acetylglucosaminyltransferase subunit)

Score below 0.1, mostly text-mined (13):
- LRP4 (LDL receptor related protein 4)
- ACHE (acetylcholinesterase (Yt blood group))
- AGER (advanced glycosylation end-product specific receptor)
- CHRNG (cholinergic receptor nicotinic gamma subunit)
- FGFR3 (fibroblast growth factor receptor 3)
- CXCL10 (C-X-C motif chemokine ligand 10)
- MUSK (muscle associated receptor tyrosine kinase)
- OMG (oligodendrocyte myelin glycoprotein)
- CCL21 (C-C motif chemokine ligand 21)
- PREPL (prolyl endopeptidase like)
- ENOX1 (ecto-NOX disulfide-thiol exchanger 1)
- TNFRSF13C (TNF receptor superfamily member 13C)
- PLEKHM3 (pleckstrin homology domain containing M3)

Disease: Myasthenias
UMLS: C0947912
